Tachyoryctes splendens: curated Gene Ontology annotations
Source: UniProt-GOA
Evidence codes: ISS sequence or structural similarity

mitochondrial inner membrane (cellular component, GO:0005743)
- MT-CO2 (Cytochrome c oxidase subunit 2): located in, ISS
- MT-CYB (Cytochrome b): located in, ISS

respiratory chain complex IV (cellular component, GO:0045277)
- MT-CO2: part of, ISS

cytochrome-c oxidase activity (molecular function, GO:0004129)
- MT-CO2: enables, ISS; contributes to, ISS
